# hsa-miR-4680-3p

Organism: Homo sapiens
Source: Harmonizome dataset TargetScan Predicted Nonconserved microRNA Targets
Set type: microRNA
Association: target gene-microRNA associations predicted using nonconserved miRNA seed sequences
Measurement: association by computational motif search

Genes (565):
PDCD4, CNTLN, ABCF2, HADHB, GFOD2, PDZK1, GTF2A1L, YES1, MAT1A, CYP3A5, RBM46, TMEM237, ARMS2, CA2, CTTNBP2, TDRD7, DISC1, CCDC7, MCMBP, TMEM53, ABCD3, KCNH7, DNAH14, CTTN, IFI44,
RPL31, SPINK13, ZGRF1, CCR2, EFCAB9, UXS1, SCAMP1, STON1-GTF2A1L, ADGRG6, ZNF322P1, PCDH11Y, WNT16, PCDH11X, HOXB13, MMP28, GDAP1, MAP3K7CL, MAP3K8, DNAJC10, DNAJC12, ECT2, TXLNB, PHOSPHO2-KLHL23, IL6ST, DIS3,
TMEM135, MFAP3, IFT81, TAOK3, MAB21L1, KANSL1L, TRMT1L, AIM2, PCDH18, TBC1D8B, SMAP2, TCP10L, VASH2, PPIC, SMAD1, FAM177A1, CA5B, PMP2, PAPOLB, REEP3, TRPM1, FAM149A, BMP2K, ZNF77, GSAP,
ARL14EP, HOMEZ, EDNRA, PCDH20, SESN1, SLC35D3, KLHL23, SLC25A15, FAM120A, HNRNPDL, ZNF93, GIT2, FNDC3A, SHTN1, VPS36, PSEN1, PTAR1, C1orf141, NANP, POPDC3, PPP6R3, KIF23, SPO11, CCPG1, SKI,
ZNF425, RIPPLY3, CENPA, SLC38A2, ADAMTS6, STXBP3, HMCN1, SLC66A1LP, IL22RA2, MBD1, GSN, TRIP13, ITPR1, SRSF8, PBLD, SPDYE6, NFXL1, SPDYE1, IL6, TLE4, CLIP4, H2AJ, MSMO1, DISP1, TAF5,
LIN28B, TSPAN17, ME2, FAM204A, ATP12A, DCAF8L1, PXYLP1, PEX11B, ART3, PUS3, NRN1, PDE6B, FAM217B, CLU, AP5M1, CILK1, RFX6, NOM1, ZNF804A, OSMR, TRIM13, SUZ12, STK38L, SCP2, THBS3,
ORMDL1, SLC16A7, KDM4C, RNF139, CHML, HS2ST1, FOXL2NB, NIFK, FOXC1, ELK3, IAPP, PSD2, RANBP17, GPALPP1, TTK, ZDHHC15, EIF2B1, CCDC89, SLC22A10, KCNG3, AGPAT5, RBM12B, DNAL1, TMEM106B, CYP11B1,
GALNT10, HNF4G, SNAP91, NSUN7, HS3ST5, SOD3, LINC01600, TRAK2, HNRNPA3, MRPS10, ZMYND11, PAXBP1, ADARB2, PCSK5, TMED7, PHF3, C1orf53, TMEM87B, CUTC, CDC14A, CAMK2N1, ZNF845, PEX1, DIDO1, GEMIN2,
GABRG1, GSTA1, KCTD4, VWA3B, MAGEA8, RPS6KA5, GLRA3, C2orf80, ZNF260, NEB, SFTPB, RGL2, PTGFR, SNX4, ANKRD49, DHX38, DGKB, LRRC57, LEPR, KCNS3, KIAA0753, MLF1, RFC3, LAMA2, LAMP2,
SSUH2, GDF9, PIN4, RLIM, FAS, YAP1, EIF4E3, ARHGEF39, NHLH2, SOCS6, PDIA6, BTNL3, ARHGEF2, FYRD1, DCAF12L2, FTO, BHMT, MPHOSPH9, LNX2, PRR5-ARHGAP8, SDHAF3, HYCC2, HNRNPM, FNIP2, CPEB4,
C9orf152, BNC1, ZNF518A, DMAC2, CCNYL1, PHAX, PPP3CA, PIBF1, PPP1CC, STAC, PLCD4, GOLGA5, TOR1AIP1, ARHGAP5, SLC9A4, ARHGAP8, SMIM43, LCE5A, ALG12, FAM8A1, LRRK1, EEIG2, ANKUB1, NLRP3, COL19A1,
ZNF557, MIP, PPP1R15B, GSTA2, DIP2A, GTF2H2, AXDND1, RHOBTB1, NUDT11, NUDT12, LGR4, SRPX2, KBTBD7, KCTD20, YTHDF1, PPP1R14C, AKT3, GPR85, ZBTB2, PTH2R, DCUN1D1, GOLGA1, CNGA3, METTL2A, ZNF41,
RIT1, CTSO, GPBP1L1, ELOA2, GJA1, ZNF267, PLIN1, TDO2, NCR3LG1, ARL6IP1, ZNF382, ZNRF2, SMAD4, REST, KCNH8, LGALSL, SASS6, PFAS, UBQLN1, CNKSR2, WASHC4, CCNI, STT3A, MGAT2, SCML1,
AKTIP, CYP1B1, GOLGA8B, LAGE3, MXRA5, ADIG, CDADC1, SYCE1, CCDC40, LIMS1, PKDREJ, SPECC1, ERMN, KIAA1614, MEF2C, PHTF2, ANKRD20A3P, XKRY, XKRYP7, AGAP7P, AGAP11, TRIM23, ACSM1, AGAP6, BRD3,
CLDN19, NECAP1, AGAP4, CYSTM1, FYB1, COL24A1, DYNC2H1, SLC44A1, AHCTF1, CNOT4, CNOT6, NCOA3, AGPAT3, METTL2B, SP4, KCNK13, SRP19, HOXB2, DNAAF6, EYS, ODR4, GNPDA2, NIPSNAP3B, GINS4, ZNF780A,
ACSBG1, PRCC, KIF11, C15orf40, SLC26A7, PEX3, ERLEC1, ZNF707, FAM151B, ADH1B, GTF2H2C_2, GABRA6, FNDC3B, ADGRG2, ZNF45, CAT, LYPLA1, CMBL, GOLGA8A, GIMAP5, INTS6, PEX10, ABCA5, RNF8, GIMAP1-GIMAP5,
TIMM8A, ZFP69, ISL1, PEG3, RECK, ZNF510, GUCY1A1, TJP2, CAB39, WDR43, TRIM65, ETAA1, GTF2H2C, TRIM24, LRPAP1, UGT2A3, RASSF5, SLC6A15, AGAP5, SLC39A10, ANKIB1, BRWD1, SACM1L, PRIMPOL, DUSP13B,
GRIA1, TRIB1, ALOX5AP, CREBL2, CYP27C1, PPP3CC, CCND1, COL17A1, CYCS, ELMOD1, LRRC58, USO1, C1orf198, MAP3K19, HEMK2, CHMP1B, NAP1L1, RASGRP3, EAF2, ACSL3, MTCH2, NIPSNAP1, SLC1A7, FUT9, PAK5,
RASA1, CMKLR1, EREG, PTPN12, ZNF831, THSD7B, RBMX2, PCTP, VN1R1, KPNA4, TMPO, DBT, BRMS1L, TLL1, SAMTOR, CPOX, MC2R, SKIDA1, ARHGAP11A, ZNF880, WARS2, PAX6, CNKSR3, FSHR, ZBTB9,
DARS1, CD36, AMPD3, FHIP2A, ZNF750, KBTBD4, DDX47, ZBTB37, FEZ2, NCAN, AGAP9, CRLF3, GRIA4, BLOC1S5, RNF14, GOLGA6A, GOLGA6D, ZNF566, CYP2C18, CDK15, UTP15, FOXD4L5, ELL2, GOLGA6C, PAPPA2,
NUDT19, RNF114, MPDU1, ASB11, CCDC144NL, RUBCN, DOK6, TSPY2, TSPY1, ITCH, EPHB1, MAPK8, C5orf22, TSPY3, E2F3, TSPY4, PTP4A2, STBD1, KIAA0513, OSTM1, ENPP4, MYT1, JAGN1, ZNF517, LZIC,
SLFN5, HTR5A, NR2E1, ZNF415, CLHC1, DMC1, C18orf32, MRPL35, CHM, OPA1, ZNF695, DNAJC27, GOLGA6B, RAG1, SLC44A5, CARINH, RNF207, GPR39, FAM149B1, RPL17-C18orf32, LYPD1, FOXD4L4, PPIP5K1, NR3C1, SUPT4H1,
RNF170, GDAP2, FADS3, TUT4, KTN1, AK2, FAM171B, FMN2, MTERF2, FPR2, ADIPOR1, HNRNPH3, NAPEPLD, ZNF711, PAQR3

Link: http://www.targetscan.org/cgi-bin/targetscan/vert_70/targetscan.cgi?mirg=hsa-miR-4680-3p
